Organism: Mus musculus
Source: Mouse Genome Informatics, Mammalian Phenotype annotations of single-gene genotypes

Genes whose perturbation gives this phenotype (4):
- Serpina3k (serine (or cysteine) peptidase inhibitor, clade A, member 3K): Serpina3k<em1(IMPC)J>/Serpina3k<em1(IMPC)J> PMID:37175519
- Higd1c (HIG1 domain family, member 1C): Higd1c<em1Chaa>/Higd1c<em1Chaa> PMID:36255054; Higd1c<em2Chaa>/Higd1c<em2Chaa> PMID:36255054; Higd1c<em3Chaa>/Higd1c<em3Chaa> PMID:36255054
- Camk2n1 (calcium/calmodulin-dependent protein kinase II inhibitor 1): Camk2n1<em1Lyg>/Camk2n1<em1Lyg> PMID:33746041
- Epas1 (endothelial PAS domain protein 1): Epas1<tm1.1Mcs>/Epas1<+> PMID:31848220

Phenotype: abnormal physiological response to hypoxia
any anomaly in the expected physiological response of a cell or an organism to reduced tissue levels of oxygen resulting from either internal or external changes in oxygen levels
Identifier: MP:0031252
Synonyms: abnormal physiological response to hypoxic stress
Parent terms: is a homeostasis/metabolism phenotype
